Organism: Homo sapiens
Source: miEAA, MNDR precursor

microRNAs (12):
- hsa-mir-203a
- hsa-mir-1184-1
- hsa-mir-663a
- hsa-mir-371a
- hsa-mir-664a
- hsa-mir-486-1
- hsa-mir-124-3
- hsa-mir-151a
- hsa-mir-451a
- hsa-mir-1972-1
- hsa-mir-124-2
- hsa-mir-509-1

microRNA set: Polycythemia Vera
